# MP:0001006 abnormal retinal cone cell morphology

Organism: Mus musculus
Source: Enrichr library MGI Mammalian Phenotype 2017
Set type: genes associated with a phenotype

Genes (19):
- Atoh7 (atonal bHLH transcription factor 7)
- C1qtnf5 (C1q and tumor necrosis factor related protein 5)
- Cabp4 (calcium binding protein 4)
- Cacna1f (calcium channel, voltage-dependent, alpha 1F subunit)
- Crx (cone-rod homeobox)
- Rho (rhodopsin)
- Egflam (EGF-like, fibronectin type III and laminin G domains)
- Gja10 (gap junction protein, alpha 10)
- Gnat2 (G protein subunit alpha transducin 2)
- Gucy2d (guanylate cyclase 2d)
- Nrl (neural retina leucine zipper gene)
- Mir124a-1 (microRNA 124a-1)
- Neurod1 (neurogenic differentiation 1)
- Nr2e3 (nuclear receptor subfamily 2, group E, member 3)
- Prkcq (protein kinase C, theta)
- Prom1 (prominin 1)
- Prph2 (peripherin 2)
- Rpgr (retinitis pigmentosa GTPase regulator)
- Spata7 (spermatogenesis associated 7)
